Organism: Saccharomyces cerevisiae S288C
Source: Gene Ontology annotations
Aspect: molecular function
Evidence codes: IBA biological aspect of ancestor; IDA direct assay; IPI physical interaction

Genes annotated directly (6):
- MCK1 (serine/threonine/tyrosine protein kinase MCK1): enables, IPI with CLB2 (has input CLB2) PMID:22918234
- NAP1 (histone chaperone NAP1): enables, IPI with CLB2 (has input CLB2) PMID:7622566; IPI with CLB2 PMID:7622566
- CDC23 (anaphase promoting complex subunit CDC23): enables, IPI with CLB2 (has input CLB2) PMID:12413490
- SSN2 (Ssn2p): enables, IDA (has input SSN8) PMID:29212878
- CDH1 (Cdh1p): enables, IDA PMID:11566880
- IPA1 (putative polyadenylation protein): enables, IBA

GO term: cyclin binding
Binding to cyclins, proteins whose levels in a cell varies markedly during the cell cycle, rising steadily until mitosis, then falling abruptly to zero. As cyclins reach a threshold level, they are thought to drive cells into G2 phase and thus to mitosis.
Identifier: GO:0030332
Parent terms: is a protein binding
